# cataract 16 multiple types

Organism: Danio rerio
Source: Alliance of Genome Resources disease annotations
Evidence codes: IEA electronic annotation

A cataract that has material basis in heterozygous or homozygous mutation in the CRYAB gene on chromosome 11q.

Associated genes (2):
- cryaba (crystallin, alpha B, a): implicated via orthology, IEA based on CRYAB (Hsa), Cryab (Mmu)
- cryabb (crystallin, alpha B, b): implicated via orthology, IEA based on CRYAB (Hsa), Cryab (Mmu)

Identifier: DOID:0110250
Synonyms: CATARACT, CONGENITAL LAMELLAR; CTRCT16
Parent terms: is a autosomal dominant disease; is a autosomal recessive disease; is a cataract
